Organism: Homo sapiens
Source: CellMarker 2.0
Tissue: Undefined
Condition: Nasopharyngeal Cancer

Marker genes (1):
- CD44 (CD44 molecule (IN blood group)): experiment (PMID 26281064)

Cell type: Side-population cell, Undefined, Nasopharyngeal Cancer
Papers: [Expression and its significance of CD44 in SP cells of nasopharyngeal carcinoma]. Lin chuang er bi yan hou tou jing wai ke za zhi = Journal of clinical otorhinolaryngology, head, and neck surgery 2015 (PMID 26281064)
